Organism: Rattus norvegicus
Source: Gene Ontology annotations
Aspect: cellular component
Evidence codes: ISO sequence orthology

Genes annotated directly (3):
- Cacna1c (calcium voltage-gated channel subunit alpha1 C): part of, ISO
- Cav1 (caveolin 1): part of, ISO
- Cav2 (caveolin 2): part of, ISO

GO term: caveolar macromolecular signaling complex
A complex composed of proteins required for beta adrenergic receptor activation of protein kinase A. It includes the Cav 12. subunit of L-type calcium channel, protein kinase A regulatory subunit 2(PKAR2), adenyl cyclase, beta-adrenergic receptor, G-alpha-S, protein phosphatase 2A (PP2A) and caveolin 3 (CAV3).
Identifier: GO:0002095
Synonyms: caveolar macromolecular signalling complex
Parent terms: is a plasma membrane protein complex; part of caveola
